# FEV (FEV transcription factor, ETS family member)

Organism: Homo sapiens
Source: DoRothEA, low-confidence levels D and E
Confidence scale: A (highest, curated) to E (lowest, predicted from motifs or co-expression)

Confidence E, negative mode of regulation (758):
SVIL, FBXO28, EBNA1BP2, EME2, NCAPG, ANKRD42, RPS21, FBXW2, PLOD3, RAB40C, AP1M1, FAM177A1, SF3B3, DHPS, CDK13, RRM2B, RAB11B, HPS5, STUB1, COL2A1, CCDC9, USPL1, PPIL3, WDR73, CGGBP1,
ADGRG1, UQCC1, COG3, GABRB3, PLEKHG4, SCAND3, FBXO45, DUSP9, C12orf57, TTYH2, GAD2, MIOS, C9orf40, SYPL2, TNRC6A, ZNF579, YWHAH, SIRT6, NSMCE1, ARID4A, PSMC2, POLD4, ZSWIM9, APTX, PRAP1,
PCGF1, ZNF221, B4GALNT3, ZNF585A, ZNF155, DYRK1A, CDH4, PYCR2, DBR1, CLSTN1, WDR93, TECPR1, TMEM179, FRA10AC1, RALGPS2, FTHL17, TTC21A, WDR1, ZNF274, RPS18, NUTM1, IKBKG, CLK2, ANKIB1, MED8,
ARIH1, YIPF2, MAPK9, NDUFS3, RAP2C, WDR17, SAXO6, TERF2, DIO3, MYO18B, WDR37, TIMM29, EXOC2, TXNDC17, ETFDH, HLF, NIF3L1, ZNF623, LSM1, DNAAF5, WDR27, KIF2A, C3orf52, KRIT1, SRBD1,
TOMM22, UGGT2, PPAN, CPEB1, TEFM, DNAJC7, GINS2, ZNF396, MLYCD, TAF1C, DBX1, MAT2B, INTS1, ATXN2, TCF7L1, FOXF2, NF1, NKIRAS2, TLR2, RBAK-RBAKDN, OTUD6A, MLPH, CYB561, CTTN, MAPK7,
AXIN1, ODAD4, ATF1, ZNF165, DISP1, WBP1L, POM121, CAMK1, UBA6, TSPAN31, ZNF397, RBM8A, GBA2, ANTKMT, NTHL1, NUP54, KCNG3, PDAP1, CMC1, ZNF721, RANBP1, DHX34, CDR2, TRAPPC1, SP3,
TIGD1, ADPRS, EIF2A, C2orf68, TAF13, CLBA1, STYXL1, CDC25B, NDUFA13, XPO1, EYA3, PAICS, ZNF875, GAK, PTK2B, ISY1, COG4, ZSCAN12, AURKB, CARD8, CIB1, UBLCP1, CDC45, KHDC1, ZNF852,
ACAD9, TMCO6, ZNF580, C3orf38, TSC2, DDX1, GPR155, INTS11, USB1, RNF167, PRKCSH, TAF3, HAS1, SLC25A11, UBE2Q2P16, EXOSC4, STARD10, NSUN3, ZNF585B, TPRG1L, ZNF197, PYROXD1, MRPS34, CDC25C, ZFP3,
L1CAM, YBEY, SRSF4, ERBB2, UBXN2A, COPE, PPIL1, SREK1, KNSTRN, PAPOLA, LOXL3, MBOAT1, NUDT21, BLOC1S4, ZNF175, RHOT2, SCARF2, CENPB, ZKSCAN1, TMEM128, APOM, WDR26, TRIM46, FAM32A, SLC25A46,
ENDOV, POLR2C, PTK6, ERMAP, NSUN5, MAPK8IP3, TDP2, COX20, IGSF9, IL17RA, SPATA33, ISY1-RAB43, AXL, SCUBE2, BRF2, ANKRD30B, TPTE2, DOK1, EDC3, VMA12, FOXA2, TRIM35, RGP1, EDRF1, MAF1,
LYSET, PATL1, CEP192, GGA2, SCOC, ARAP1, BIRC6, CHAMP1, NAA40, TPGS1, NDUFAF4, DOP1A, PPME1, SUPT5H, ACVR2A, FZD10, ANKRD24, TAF4, ZNF284, PSMB8, PLSCR2, DDX49, RSBN1, ZDHHC5, AP1B1,
MRPS31, PIH1D1, EXOG, VIRMA, EML2, FRG1, NXT2, PLB1, NKX6-1, HMGB2, NFKBIZ, C2orf42, MOAP1, CCP110, GIN1, FBXO4, ZNF461, NR1H2, MDK, TTC4, BSCL2, DDX55, MLEC, RNMT, PRDX5,
PTRH2, NR1D2, CDK5R1, IFI16, POM121C, MIEF1, TMEM203, PRMT1, FBXO36, PRELID1, ATAD1, OGG1, TMEM167A, TFCP2, VEZF1, TBCC, TMEM237, KATNA1, CLEC12B, LSM2, CKS2, SULT2B1, OGFOD1, RFC4, HS3ST6,
PHACTR4, EIF5A, CHAF1B, SAMD3, MTMR4, USP30, CEP95, ZBTB11, GOLPH3, ABT1, DNAAF19, NOSIP, MON1B, GNPTG, IDI1, SSU72, PLEKHM2, PABPC4, SCARA3, SBNO2, MAK16, VGLL2, AZIN1, REXO5, EME1,
TRAF7, SERTAD3, TRAPPC6B, PAFAH1B2, AAMDC, TSR3, NT5C, PNKP, USP39, ATP8B3, RBL2, DCUN1D3, AVPR2, CHKB, SLC52A2, PKD1, LEFTY1, CSNK2A1, LDLRAD4, PYM1, UBA2, DDOST, DPPA5, CLK3, ELP5,
CPEB4, RPS6KA2, ATXN2L, PEX11A, SMIM26, AGBL3, TMEM67, PDE4DIP, SZT2, MAP3K7, ASXL3, RNF40, STK11IP, COX8C, MRM2, MBTPS1, ZNF557, ZNF230, ZNF511, CPTP, ASB1, FAM8A1, U2SURP, ZNF223, NUDT12,
ICE1, LDHAL6A, HNRNPLL, TMEM185B, ZSWIM3, LYRM1, GJB3, FAM184B, NAA60, HOXA2, SETD5, HOOK1, VMA21, SPAM1, PRMT3, PROSER3, WDR53, ODAD3, FAM217B, NUDCD3, MRPL3, JAG1, GATAD1, ZNF501, GON4L,
E2F8, TAP1, ZFHX3, KIFC1, TTPAL, TMA16, TIMM8B, TOPAZ1, UBAC1, HMGB1, AKT1S1, THOC5, MINDY3, DYNC2I2, DLST, RAB3IP, LENG1, SETBP1, CCDC39, AURKAIP1, PDS5A, MEIS3, MPZL3, SLC35H1, SLC4A1AP,
SCAND1, MAGED1, MIB2, FBXO31, ZIK1, FRRS1, TMEM183A, RHOC, DDX39B, USP6NL, GORASP1, ZNF780A, CLPB, KMT5A, DHFR2, SUB1, CNTROB, UFD1, ACOT13, UHRF1, PARG, TSSK6, ALDH3A2, TSSC4, ALDH3A1,
CPSF3, TUBGCP2, GGCT, PARD6B, NOP10, ZNF837, DAPK3, PPP1R9A, GSAP, HMOX2, BEGAIN, NUP50, CYREN, EPC1, TIMMDC1, FBXL6, ARL5B, ZNF682, ZSCAN29, CHMP1A, IFT88, PFKFB3, TIMM23B, SPG11, SDHD,
LMAN1, SLC16A1, SF3B2, NELFE, DYNC2I1, HNRNPD, NSUN2, SARM1, KBTBD4, NUFIP1, SLC15A1, TUBB3, MIMS1, LLPH, KDELR3, CTDNEP1, TUBGCP4, TCP11, ORMDL1, ACAA1, MDH2, KCNS3, MBD1, GPALPP1, XRCC4,
HMX3, LRRC49, ZNF597, RPL10, EXOC3, HPF1, SMTN, CUL4B, LMO7, ZKSCAN7, STXBP5L, ERI2, LONP2, ALKBH3, OST4, MAP4K1, NXN, PCM1, ZNF550, BAG6, TOMM40, ABCA1, EMG1, MCM3AP, POLDIP2,
PIGG, PHB2, DPP8, DPY19L3, C8orf58, NUDT1, SZRD1, MAP1S, TRIM39, PPAN-P2RY11, CKB, ERMARD, JMJD6, FMR1, NGRN, CDC37L1, MED7, ZFYVE16, PRSS12, SEC24C, WTIP, LBH, PRPF19, KLF15, TMEM200A,
CFAP57, SLC26A11, AP2A2, ZNF134, CAV2, RPL19, TACC2, COXFA4, SEC22B, PIK3C3, RAMAC, H4C14, SENP5, R3HDML, SNRPD1, CBX1, MAPK1IP1L, CBFA2T3, SHKBP1, DHRS7C, SLC35E1, APPL2, TTC7A, ACTR2, PAFAH1B3,
PURB, INTS13, NSUN6, TPD52L1, TOMM20, ANP32E, ELAVL1, FAF1, KIAA0753, INPP4B, MCRS1, OGFOD2, ACOT8, SLC33A2, TMEM63A, E4F1, HFM1, CHSY1, RIC3, KATNAL2, VPS26B, TCF7, CHUK, LENG8, TENT2,
KCTD5, NOPCHAP1, TTC23L, FDX1, NFYC, PRPF18, TIGD4, CKS1B, ARPC5L, NIPBL, NCAN, CCDC174, ZSCAN22, GJC1, EIF3G, KIF17, RER1, ZNF594, MRPL27, MORN1, ATP13A1, DLX4, BZW1, THAP10, DCAF5,
ZNF316, GPAA1, NDOR1, LDAH, B3GALT4, RAB11A, ARHGEF10L, WDR35, ADGRG6, BFAR, DAXX, NEK8, P3H4, ZNF12, SNRPB, PRKAB1, SF3A1, CDKL1, ZNF653, MOCS3, GAS2L1, METTL23, ARHGEF18, GRID1, INO80B,
PPIP5K2, CCDC6, TJAP1, STRIP2, ZFAND6, SERPINF2, LSM14B, SUPT7L, OTUD5, PARP3, NDUFV1, COPS9, TRMT2A, ZNF394, DLC1, DCAF16, DEPTOR, CDH24, TFG, ELOF1, UBE2F, LUZP6, SLC39A1, MACROH2A1, CSNK1A1,
HSPA4, ABCF1, PRRG2, MAPK4, MED18, TRIM60, ZNF184, ARFIP1, RPRML, EIF4E2, BUD31, AZI2, C9orf85, ZNF222, DDX5, EVC2, TASP1, MTA3, C1QBP, RRP9, DMAP1, VMP1, FKBP10, AP2S1, DPM1,
RGL2, CAP1, TPX2, RAP1GAP, ATAD2B, REC8, ZNF177, BRCC3, POLI, NF2, CCDC157, LEMD3, MRPL24, PIGH, AP1S2, ZNF79, TOP3B, WDR5, ITGB1BP1, WDR36, PTBP1, THUMPD1, HDGFL1, C2CD3, SIPA1,
ZBTB21, ZNHIT2, NME3, AADAT, BCAS2, RBAK, YJEFN3, RAP1GAP2
